microRNA set: NONMMUG036511
Species: Mus musculus
Database: miEAA, NPInter mature

microRNAs (3):
- mmu-miR-208a-3p
- mmu-miR-499-5p
- mmu-miR-431-5p
